microRNA set: Inflammation
Species: Mus musculus
Database: miEAA, MNDR mature

microRNAs (7):
mmu-miR-146a-5p, mmu-miR-155-5p, mmu-miR-27b-3p, mmu-miR-27b-5p, mmu-miR-24-3p, mmu-miR-27a-3p, mmu-miR-27a-5p
